Organism: Mus musculus
Source: Alliance of Genome Resources disease annotations
Evidence codes: IEA electronic annotation; TAS traceable author statement

Associated genes (2):
- Slc26a4 (solute carrier family 26, member 4): implicated, TAS (Slc26a4<em1Jgao>) PMID:31155292; TAS (Slc26a4<tm1Egr>) PMID:11152663; TAS (Slc26a4<tm1Egr>) PMID:14690057; 3 more | implicated via orthology, IEA based on SLC26A4 (Hsa)
- Foxi1 (forkhead box I1): implicated, TAS (Foxi1<tm1Sven>) PMID:12706902

Shown not to apply (1):
- Slc26a4 : not implicated, TAS (Slc26a4<tm2.1Dontu>) PMID:23755160

Disease: Pendred syndrome
A syndrome characterized by bilateral prelingual sensorineural hearing loss and euthyroid goiter and that has material basis in homozygous or compound heterozygous mutation in the SLC26A4 gene on chromosome 7q.
Identifier: DOID:0060744
Synonyms: autosomal recessive sensorineural hearing impairment and goiter; congenital hypothyroidism due to dyshormonogenesis, 2B; deafness with goiter; genetic defect in thyroid hormonogenesis 2B; Goiter-deafness syndrome; PDS
Parent terms: is a autosomal recessive disease; is a familial thyroid dyshormonogenesis; is a sensorineural hearing loss; is a nodular goiter; is a syndrome
